Organism: Homo sapiens
Source: miEAA, miRPathDB GO Cellular component mature

microRNAs (3):
- hsa-miR-2277-5p
- hsa-miR-3176
- hsa-miR-889-5p

microRNA set: axon terminus
